# Niemann-Pick disease type C2

Organism: Xenopus tropicalis
Source: Alliance of Genome Resources disease annotations
Evidence codes: IEA electronic annotation

A Niemann-Pick disease that has material basis in an autosomal recessive mutation of the NPC2 gene on chromosome 14q24.3.

Associated genes (1):
- npc2 (Niemann-Pick disease, type C2): implicated via orthology, IEA based on NPC2 (Hsa)

Identifier: DOID:0070114
Synonyms: Niemann-Pick disease C2; NPC2; NPC2-RELATED CONDITION
Parent terms: is a Niemann-Pick disease
